Organism: Canis lupus familiaris
Source: Gene Ontology annotations
Aspect: biological process
Evidence codes: IEA electronic annotation

Genes annotated directly (1):
- MALSU1 (mitochondrial assembly of ribosomal large subunit 1): involved in, IEA

GO term: negative regulation of mitochondrial translation
Any process that stops, prevents, or reduces the frequency, rate or extent of the chemical reactions and pathways resulting in the formation of proteins by the translation of mRNA in a mitochondrion.
Identifier: GO:0070130
Synonyms: negative regulation of mitochondrial protein anabolism; negative regulation of mitochondrial protein biosynthesis; negative regulation of mitochondrial protein formation; negative regulation of mitochondrial protein synthesis
Parent terms: is a negative regulation of translation; is a regulation of mitochondrial translation
Regulates: negatively regulates mitochondrial translation
